Organism: Homo sapiens
Source: ChEA3 tissue library, all tissues
Content: genes co-expressed with the factor in samples of this tissue

Co-expressed genes (300):
RGMB, NHLH2, EBF2, THSD7A, AC008522.1, PCDHGB6, GNG3, TUBB3, ST18, TUBA1A, INA, ONECUT2, NCAM1, KLHL1, RND3, DCC, PLXDC1, AUTS2, RUFY3, NHLH1, TAGLN3, NREP, STMN2, MAP2, GAP43,
ZC2HC1A, NOVA1, SRGAP3, OTP, TUBB2B, ST8SIA2, ELAVL4, CA6, CLASP2, LHX9, NKAIN1, GSTA4, ST13P12, ELAVL2, SCHIP1, KALRN, SCN3A, BASP1, EBF3, DNER, DCX, KIDINS220, CRMP1, SOCS2, ZFHX4,
MAP6, MSANTD3-TMEFF1, MAB21L1, RGS8, KLC1, CEP170, PAG1, PTPRG, P2RX3, NR2F1, DFFB, RUNX1T1, MAP1B, KCNIP4, ARK2C, VPREB3, KIF3A, MLLT11, PBX3, BICD1, KCNT2, DNTT, CCDC3, RNF152, IGFBPL1,
CNTN2, PGM2L1, PPFIA2, POU3F2, CDK5R1, PAK3, DPYSL5, SESTD1, FAXC, NR2F2, DRAXIN, ADGRL3, RP5-1132H15.2, LRRN3, XKR4, ACTL6B, SLC17A6, NOVA2, CACNA2D1, CSRNP3, ZNF423, PCDHGB4, SLIT1, GNG2, ITIH5,
FNBP1L, GDAP1L1, DPYSL4, FZD3, KIF1B, DCLK1, PHF21B, WSB1, KIF5C, KLF7, AC009022.1, AKAP6, KATNAL1, RAG2, EMCN, AMPH, NRN1, PCBP4, LPAR6, NALF1, DRD2, CNR1, RBMS3, NSG1, GFY,
CTNNA2, C1QL4, RP11-79D8.2, H3-3A, NDST3, LDLRAD4, ECM2, STMN1, RAB30, RP11-467L13.5, ISLR2, NMNAT2, ZBTB8B, ATCAY, RBFOX2, PKIA, ABCC9, RAB9B, CACNB4, SLITRK5, HECW1, RP11-503N18.5, ATAT1, GTF2IP1, STMN4,
VDAC2P1, DYNC1I2, RP1-281H8.3, GPC2, POU4F1, CELF4, RPS6KL1, CADM1, ZBTB20, TIA1, GPM6A, PIK3R3, PAX5, CCNI, ELAVL3, RTN1, ZNF382, SYT11, PAK5, NSG2, DDAH2, AC008686.1, SVBP, PCDHGA8, C14orf132,
FRZB, RCN2, FRMD4A, BTNL9, PXYLP1, ZSCAN5A, ANK3, DISP2, ITSN1, SGIP1, TERF2IP, TMSB10, TMEM169, MAGI2, SLITRK1, DACH1, STOX2, TMEFF1, SRRM4, MAPK8, ZNF521, GAB1, ROBO1, SERTAD4, TCF7L2,
RP3-403A15.5, BRSK2, BAZ2B, TPSG1, KCNAB1, PPP1R17, TUBB2A, AC080125.1, FSTL5, RP11-805F19.4, PLEKHA3, GREM2, GRIP1, MARCKSL1, BLNK, PNMA1, MYO16, RP3-477M7.5, ZIC1, PRELP, MYT1L, ZFP14, ARID4A, KLLN, RP11-680E19.1,
JPT1, RBM43, DACT1, MAGED4B, LRCH2, TCEAL7, KCNE4, MPP3, CHD9, PLIN1, SOX4, ZNF25, NOL4L, ZNF250, SANBR, CELF3, GRIK2, GDF11, UBE2E3, ITGA1, DPP6, RP11-38O23.4, RP11-354K4.1, IGHV5-78, POU3F4,
ENO2, P2RY14, C11orf96, GPR137C, UBOX5, SLC4A8, ANKS1B, ING1, FSD1L, FNDC5, RP11-325E14.5, CHRNA4, SEMA6D, TFAP2D, RBM5, CRYZL1, NTM, KHDRBS2, NFASC, ZNF397, INSM1, STAP1, RP11-551L14.4, SIAH3, GFOD2,
RBP1, MYT1, GUCY1A2, RP11-617J18.1, BACH2, CCDC184, PBX1, SHOX, ARMCX3, TRPC6, KMT2E, NEGR1, TRIM2, LIPE, ZNF785, CNGB1, UCHL1, NSD3, FAM13C, ZNF462, SCN3B, RAG1, ODF2L, TMSB15B, EDNRA

Transcription factor: EBF1 (EBF transcription factor 1)
